Organism: Rattus norvegicus
Source: miEAA, GO Annotations indirect mature

microRNAs (8):
rno-let-7e-5p, rno-let-7f-5p, rno-miR-1-3p, rno-miR-16-5p, rno-miR-21-5p, rno-miR-218a-5p, rno-miR-292-5p, rno-miR-342-3p

microRNA set: regulation of monoatomic ion transmembrane transport (GO:0034765)
